Organism: Homo sapiens
Source: ChEA3 tissue library, colon
Content: genes co-expressed with the factor in samples of this tissue

Co-expressed genes (300):
RFXAP TMEM123 PCMTD2 FAM199X SPIN3 UBA2 CEP57 FAM217B IPO7 CNOT6 RMP64 NEMP1 GMPS RAD21 NCBP1 KLHL23 ETAA1 TSEN15 SAXO6 NFYB CSE1L LSM14A FKTN ADNP ZNF416
RYK MAP3K7 RPE VEZF1 ZNF146 XPO1 NEDD1 SS18L1 SRPK2 IPO5 EIF3E ABITRAM ZNF770 XPO7 SMAD5 CAPRIN1 ICE1 PUM2 U2SURP TOPBP1 GPR180 PSIP1 SMC4 TXLNG PAPOLA
PIP4K2B PSMD5 CUL4B TAF9B MATR3 POLR2M PM20D2 XPOT CFAP97 XRN2 TRIM44 AC004967.7 ZBED10P PRKD3 EIF2A MARCHF7 C1GALT1C1L FMR1 THAP12 ZNF740 KIAA1143 XRCC5 POT1 API5 THOC2
AC011290.5 INTS7 MTMR1 RPRD1B SLC25A36 ZKSCAN8 ZFP62 BOD1 ZNF664 MSANTD4 CKAP5 SKP2 RC3H2 GXYLT1 SMC2 ZNF12 XPO4 DCLRE1A MTPN PUS7 UBXN2B ANKRD61 KRIT1 USP12 THOC1
PHTF2 HNRNPLL RBM12 NUP160 CUL4A PREPL CKAP2 CENPH ANKIB1 PHF10 NUCKS1 PJVK ZNF354A CHML WAC ZNF33B TCFL5 TP53RK SPIN1 SEPHS1 PHF6 DHX40 AC012358.4 ZNF202 DNM1L
NAP1L1 LSM14B PTPN11 TNPO3 VN1R108P CCT6A2P AGBL5 PGBD1 CAND1 ZNF17 SET GTF3C3 IPO8 SENP1 NONO USP1 GTF3C4 PARPBP SMC3 TSN TPP2 RNMT MTCP1 RIMOC1 MTMR2
METTL4 CENPI KPNA3 EEF1A1 FAN1 ZNF391 HMGB1 PLEKHA8 COPS2 CBX3 HAUS6 ANAPC1 DCTN4 RFC3 EIF2S3 RINT1 ARPP19 LRPPRC BTF3L4 PIK3C2A NEU3 RBAK RPL12P25 ZNF594 WASHC5
PDS5A KIF4A WDR35 RCBTB1 WDCP CDC25C LMBR1 TFDP1 AC069282.6 SMARCA1 ALKBH8 ZFP1 ZNF776 LRRC58 BRD7 ATAD1 MSH2 CDC7 LARP1 ZBTB14 CELF1 PLK4 ZNF614 YTHDF1 ZNF182
MIS12 OSBPL9 WDR5B CUL5 POLA1 PKP4 TPX2 CTAGE7P BAZ1B KDM3B SP4 AASDHPPT AC090945.1 COPG2 AP3M2 TASOR2 PPP6R3 CCDC39 DHFR BUD13 ASF1A SYNCRIP SLC38A1 PSAT1 CDC40
BBX CUL1 KBTBD7 RALGAPB AC125232.1 PIGW CCT5 EXOC5 LDAH MAP4K3 MRPL45 RBL1 CH17-258A22.4 GSPT1 SMIM30 POGK RAD51AP1 DHX57 FAM20B XPO5 RPL7 SLC30A6 UPF3B VBP1 SERBP1
YWHAQ ZBTB33 AKAP11 CLNS1A AIDA RAD23B NUP205 TARS1 CPSF6 HS2ST1 NCKAP1 TTF1 KPNB1 TFAM SCRN1 FAM149B1 NAPB AHCY HMMR POLR1D CASTOR3P ENOX2 NAA50 JADE3 CNOT7
LYPLA1 GID8 GFM2 LRCH1 TOP2A FAM185A SYPL1 SMC1A RPS27A TASOR RAB11FIP2 RPRD1A VN1R83P NFE2L3 TOMM70 DHX33 EIF2AK2 FAR1 KLHDC10 RPS7 ZMYM1 CSNK2A1 OGT ATP11C RBM26

Transcription factor: ZBTB26 (zinc finger and BTB domain containing 26)
